Organism: Homo sapiens
Source: Enrichr library Rummagene signatures
Set type: gene sets mined from supplementary tables of open-access papers
Resource: https://rummagene.com/

Labelled down (17):
- ENPEP (glutamyl aminopeptidase)
- KREMEN1 (kringle containing transmembrane protein 1)
- NRCAM (neuronal cell adhesion molecule)
- JUNB (JunB proto-oncogene, AP-1 transcription factor subunit)
- PCCB (propionyl-CoA carboxylase subunit beta)
- HS6ST1 (heparan sulfate 6-O-sulfotransferase 1)
- PLA2G2A (phospholipase A2 group IIA)
- WNK4 (WNK lysine deficient protein kinase 4)
- PDE3A (phosphodiesterase 3A)
- NPR3 (natriuretic peptide receptor 3)
- PTPRF (protein tyrosine phosphatase receptor type F)
- HIGD1A (HIG1 hypoxia inducible domain family member 1A)
- BBOX1 (gamma-butyrobetaine hydroxylase 1)
- CCND3 (cyclin D3)
- SGCD (sarcoglycan delta)
- SEMA3G (semaphorin 3G)
- SUCLG1 (succinate-CoA ligase GDP/ADP-forming subunit alpha)

Gene list: PMC9538974-JCB 202111137 TableS3.xlsx-AD16 EX527 Down Genes GO BP-Unnamed 93
Study: PMC9538974
